Organism: Mus musculus
Source: Enrichr library ESCAPE (part 2 of 3)
Set type: gene sets from embryonic stem cell studies: binding targets, perturbation responses, interactions and screen hits
Resource: http://www.maayanlab.net/ESCAPE/

Up-regulated or higher, continued:
Fzd3, Gpsm1, Pcmtd2, C030027H14Rik, Irf2bp2, Wbp2, Adgrb3, Tmprss4, Usp2, Man1a2, C77614, Vezf1, Clic4, Dnajb4, BC046404, Plscr2, Dusp6, Nkain1, A230087F16Rik, Bmi1, Zbtb10, Ppard, Tmem59, Slc30a2, Slc25a45,
Ccer1, Ubash3b, Micall1, Fkbp15, Acta2, Meis3, Hfe, Gpr137b, Inafm1, Acvr1b, Amotl2, Tgfb3, Rapgef4, Timm22, Kidins220, Cnnm1, Zfp521, Icam5, Lrp12, Slc12a4, Bmp8a, Ssr3, D7Zem2, Nlgn3, Gna14,
Mpg, Slc34a3, Runx1, Ophn1, Greb1, Plekhs1, Padi4, Zfp30, Ccdc159, Gsx2, Abcb1a, Procr, Snai1, Gnas, Ppp1r26, Fam234a, Gm8894, Ulk2, Megf10, Fat1, Klhdc2, Hipk3, Arhgef10, Mllt3, Ppp1r36,
Slc27a6, Bicra, Acot6, Zfp319, Hmga2, Serf1, Cited1, Ptprb, Pik3r3, Lacc1, Dip2a, Mansc1, Matn2, Ube2ql1, Tgfbr2, Aldh3b1, Sytl2, Htra1, Jazf1, Slc6a9, Slc6a4, Heatr6, Tesl1, Rgmb, Duox1,
Invs, Fabp4, 4930426I24Rik, Kcna6, Vps26c, Nrep, Ttyh2, Scara5, Evi5, Or8d1b, P2rx7, B3GNT1, Nkx2-5, Mmp17, Arid1b, Wfikkn1, Hmcn1, Baz1a, Slc22a13b, Chgb, Ppp1r3b, Fgfrl1, Erich3, 1810062G17Rik, Commd3,
Acvr1, Abcd2, Gltpd2, Zfy2, E130006N16RIK, Vti1a, Plxnb3, 9430096G21Rik, Tspan32, Zswim8, Cts6, Or6b3, Irak4, Naga, BC026513, 5033430I15Rik, Chrdl2, Pdlim7, Plpp3, Tm2d1, Bag3, Rab6b, Lonrf2, Col7a1, Fosl2,
Cacna2d3, Gnb4, Cnih3, Tmem53, Prmt2, Cxcl11, Gpm6b, Gm13344, Sppl2a, Arf4, Or8g32, Hid1, Ncf2, Dnaaf9, D030029J20Rik, Atp1b2, Baiap2l2, Sox5, Ppp1r42, A330049N07Rik, Fhl1, Prag1, Plod1, Macir, Plaat3,
Sox6os, Hmgb3, Tlcd5, Tagln, Insl3, Phactr1, Hs2st1, Gpm6a, Ndel1, Lrp4, Miox, Mfsd2b, 3110006O06Rik, Ank1, Prex1, Rab32, Reep5, Slc25a21, Cald1, Crnde, Arpc1a, Tmcc3, Pax3, Btg1, Inka2,
Klk6, Rundc3a, Vegfa, Surf4, Mef2d, Gprc5a, Tex35, Arhgef6, 1700016P03Rik, Or4c116, Trf, Mroh2b, Vstm2b, Hspb8, Acvrl1, Cped1, Ptn, Galnt16, Kdr, Dbndd1, Npc1l1, Apobec2, Adcy6, 4833438C02Rik, Ypel2,
Hand2, Endod1, Pabpn1l, Crtac1, Inka1, Gas2l3, Pcdh7, Mecp2, Hacl1, Ndst2, Otud7b, Nxpe4, P2ry2, Elk3, Kcne3, Gpat2, Trim62, 5830409B07Rik, 4930588G17Rik, Tmem9b, Mx2, Prss23, Cln6, Fgfbp3, Lrrc8a,
Rab3b, Slc45a2, Padi2, Gkap1, Ptpdc1, Slc50a1, Trpc1, Cap2, Ackr3, Osbpl5, 4933428G20Rik, Timp4, Setd7, Rnf181, Chit1, Ralgds, Cerox1, Gm5785, Nrk, Anxa4, Clcc1, Col2a1, Slc44a3, Slc30a4, 5830428M24Rik,
Plin3, Cartpt, Pcdh1, Smtnl2, Lrrc8c, Nlrx1, Gm6306, Abhd14b, D130007H15RIK, Kctd17, Dok5, Fkbp14, Fam135b, Atp2c2, Psrs2, Snx9, Hipk2, Lrp3, Dmrta2, BC031353, Axin2, Ubn1, Fam117b, Tunar, Misp,
Relt, Ca6, Tesk1, Mbd5, Frmd6, Foxc1, Oacyl, Msantd1, Glt8d1, Eci3, Ripor1, Zbtb38, Zfp46, Tead4, Gja3, Apbb1, Boc, Apod, Fgf22, Usp47, Gm9369, B930095G15Rik, Mbd2, Creg2, Rnf43,
Smim14, Parp3, Cmtm5, Satb2, Tcerg1l, Fgd6, Gfpt1, Cd38, Gadd45a, Asah2, Tspan3, Scart1, Ggta1, Zbtb18, Eppk1, Hoxc13, Dlx1as, Slc7a6, 2310047D07Rik, Bcl7c, Dclk3, Gjb2, Igf2os, 5033406O09Rik, Itprid2,
Heg1, Fabp1, Serpine3, Htra3, Dlx2, Snx20, Tmem108, Tcpm1, Trib1, Rasgrf2, Unc5cl, Insr, Reck, Creb3l4, S100a11, Kcnmb4os2, Zfp236, Bmp1, Zbtb4, Scube1, Snx25, Pla2g4a, Smad3, Myd88, Slc22a15,
Pglyrp2, Txnrd1, Tes, Slmap, Ccdc149, Ssh1, Nek9, Stat2, Dock9, Gltp, Calcrl, Zfp60, Arpc1b, Maml3, Rassf10, Cst13, Hectd1, Ilk, Nfxl1, Tank, Atxn7l1, Krtdap, Tfap2a, Dsc2, Cltb,
Itgb8, LOC432875, Edn1, Col9a1, Kctd7, Maged2, Sh2d3c, Dock1, Tnfrsf13c, Arsi, Nudt4, Hhipl1, Comt, Hsd17b7, Mybphl, Gml2, Sgce, D430040D24Rik, Zfp583, Fxyd7, Cideb, Srpk3, Gpx2-ps1, Tmem217, Niban2,
Tnfaip8l1, 4921524J17Rik, Grin3a, Sox21, Cyp2a5, Dpysl2, Drp2, Wnt3a, Chmp2b, Pcdh18, Lta, Ccdc172, Ddah2, Klhl29, Tcaf1, Mertk, Col1a2, Arl2bp, Arhgap21, Pdrg1, Scnn1a, Shox2, Itga2b, Phxr4, Tdrd6, Hip1,
Rnf222, Fibin, Insyn2a, 2810032G03Rik, Slc16a4, 1700016J18Rik, Nt5m, Tmem116, Adamtsl1, Ly6g6f, Ttll7, Pxdn, Cep83os, Id4, Gata6, Rgs10, Kcnc1, Mir9-2hg, Meioc, Nxf7, Gramd4, Chd3, Ptpn14, Ptprm, Lrrc8d,
Ptgds, Clcn2, Dennd6a, Or10h28, Gpx3, Fut4, Slc7a10, Cspg5, Ptpn13, Tacc2, Ctsl, Fcmr, Ext2, Tcp10c, Pcolce2, Tram2, Ccny, Cntln, 5330439M10Rik, Gnaq, A830005F24Rik, Rassf5, Nudt7, Hyou1, Tspan14,
LOC432488, Gad1, Plekha6, Uggt1, Shtn1, Fgfr2, Cimip2b, Fgfr3, Sorl1, Tead1, Mrtfa, Lmbrd1, Nlrc3, Dock8, Alpk1, Dusp8, Hspb2, Tmem243, Tbx2, C78662, Map3k5, BC043934, Rasa2, Htr1d, Gsn,
Adamts1, Phyh, Uox, Rgp1, Cbfb, Snx19, Gpr155, Ikzf4, Pxdc1, Mfhas1, Usp25, Slc35d2, Adck2, Sox6, Lbh, Mir100hg, Hoxa5, Map3k6, 5730416F02Rik, Bcl9l, Pou6f1, Myh14, Vps35l, Arpin, Klhl26,
Nap1l5, Enho, Strn3, Rin3, Mtarc1, Pmepa1, Col4a6, Proser2, Pdlim4, Ppp3r2, Tmc7, Dct, Mybpc3, Dll1, BB166591, Ddr1, Zeb1, Itga11, Akt1, Synpo, Mbp, Eif2c5l, Itpripl1, Erbb2, Dusp16,
Rtl8c, B2m, Pcolce, Snx33, Kctd1, Tbc1d30, Cdh2, Tmprss2, 2210008F06Rik, Cyp2d22, Stox2, Sash1, Arhgef26, 1700101C01Rik, Gtf2i, Nckap1, Mybpc2, Camk2d, Adam10, Guca2a, Depdc1b, Gfra3, Il17ra, Prickle3, Raet1c,
Prkg1, Prkar1a, Extl1, Slc2a10, Kcng4, C2cd4d, Trub2, Hsf5, BC053393, Arsa, Tspan18, Igf2bp3, Rhbdl1, Rpain, Gsap, Aif1l, Traf3ip2os1, Grk3, Ypel5, Acap2, Slc2a1, Rnf144b, Tmem198b, Disp1, Dleu2,
Adamts18, Serpinh1, 9630026C02Rik, Pnpla3, Magef1, Rgn, Lhfpl1, Golim4, Mpzl1, S100a1, Nkain4, B930095M22Rik, Hey1, Chrna4, Qsox1, Scube3, Sh3pxd2b, E230012P03, Gng12, Actn1, Arap3, Trpm3, Tmem47, Cdk15, Lysmd4,
Tmem278, Robo1, Rnf217, Pak5, Cyth3, Cadps, Samd5, Mpp4, Sprn, Nfia, Zmynd8, Cbx8, Gm5447, Ago4, Masp1, Sacs, Stra8, Rhoj, Slc41a2, Atp11a, Cnbd2, 1700102P08Rik, Cox7a1, Gjb1, Lamc1,
Ropn1l, Wipi1, Tbx18, Tmc6, Hip1r, 2510039O18Rik, Pik3c2a, Ggt7, Snord123, Adamts7, Gm266, Spem1, Cand2, Tulp4, Rusc1, Ano1, Pcyox1, A830039N20Rik, Hormad2, Clip2, Mapre3, Tfcp2l1, Cmtm3, Cracd, D430019H16Rik,
Spats2l, Fas, BC016201, Izumo4, Bcl6, Rbm20, Arhgef10l, Adcy3, Nedd1, Ctsh, Gm15417, Pgm5, Lmo2, Wscd2, Rnf24, Brd1, Col4a2, Dhrs2, Arfgap1, Mindy2, Ttc39a, Spata13, Obox3, Dnah9, Tk2,
Mir503hg, LOC432961, Fbxl2, A130004G07RIK, Gas7, Hpse, Bach2, 2900022M12Rik, Trim68, Tmem25, Trim47, Sft2d2, Baat, Dapk2, Irs3, Hbb-bh1, 5730424H11Rik, Csk, 9030625G05Rik, Ephb4, Aldoc, Ephx4, Gm94, Uap1l1, AI854517,
Hdac7, Slc49a3, Vmn2r53, Rapgefl1, 9530068E07Rik, Grik4, Adck5, Fgd4, Mab21l1, Art4, Dok1, Tspo, Nectin3, Akap3, Adam8, Ppp3ca, Acox2, Gdpd5, Ngb, Snx22, Mims2, 4932435O22Rik, Fam24b, Kctd10, Med12, Mtcl2,
Cmtm8, Fxyd6, Vwa5b2, Prtg, E330033J05Rik, Rgcc, Hmgcr, Nkx2-2, Ppfibp1, Scn2a, Arhgap31, Lcor, Adcy4, Or1e22, Ficd, Paip1, Tph1, Rtl8a, Adam9, Sema6a, Vmn1r212, Pea15a, Il34, Lrrfip1, Calm5,
Hspb3, Eml1, Slc22a4, Atp9a, Fbxl20, Tppp, Tmc8, Fbxo2, Myo1h, Inpp4b, Rel, Nuak1, Ahrr, Rcan2, Nacc2, 2200002D01Rik, Dep1, Kcnj10, Nhlrc2, Atp1a2, Rapgef2, Phf21b, Or4d5, Iffo1, Ces5a,
Wnk4, Arhgef40, Trank1, Dixdc1, C1ql2, Myo1e, Myo1c, Zeb2, Apip, Pold4, Emilin2, Ets1, Zmiz1os1, Sptan1, Opcml, Cphx1, Paqr8, Errfi1, Fads6, Maged1, Lrrc24, Bend7, Ugt8a, Prdm6, Lratd2, D830014E11Rik,
Pde4dip, Them7, Vps37b, Slc26a9, Tlcd3a, Clasp1, Srr, Rcn3, Zfp353-ps, Crb2, Taf7l2, Cadm1, Gcnt3, Entrep1, Gm10760, Tbkbp1, Chic2, Grid1, 9530039L23Rik, Maml2, 1700080G18Rik, Ctsk, Cacna1a, Nol3, Nt5dc3,
Pth1r, 1700052K11Rik, Itgb3bp, Prdm8, Cmbl, 2500004C02Rik, Aig1, Taok3, Fhdc1, Mycbp2, Cd300lf, Suox, Tbx20, Prok1, Rnf152, Vav3, Rab37, Copz2, Phldb2, Rb1, Col11a2, Tbc1d12, Epm2aip1, Slc44a1, Mogat1,
Crhr2, Cmtm7, Zyx, Kcnj14, Myom1, Tmcc2, P3h4, Crebl2, Pkd2l1, Dtx4, Fam13c, Tex11, Mapkapk2, Serpina3f, Fgfr4, Slc33a1, E130308A19Rik, Prl2c3, Nphp3, Scarb1, Nicol1, LOC433503, Slc25a53, Pcdh12, Wdr81,
Hmgn3, Pbx2, Tuba1a, Setbp1, 4732423E21Rik, Trim38, Tpra1, Inafm2, Cdh3, Sh2d4a, Fkbp10, Nxnl2, Gria3, Anks6, Scg5, Slc16a5, E130120C16Rik, Gm16863, H2-Q7, Sppl2b, Cd14, Khsrp, Neat1, H2-Ab1, D230046O15Rik,
Dennd1a, Clcn5, C130089K02Rik, Arrb1, 6430503K07Rik, Itgav, Samd14, Tet3, Sgsm1, Orai1, Maf, Zfp593, Itgb1, Otor, Snx1, Slc1a2, Prr15, Tnnt3, AI646023, 9630045H20Rik, Btg1c, Rassf1, Shisa5, Coro2b, Il33,
Micu2, Fhl2, Ceacam2, Hbp1, Csrp1, Wdr72, Tspan2, Entpd3, Cd24a, Entpd7, Enpp1, H60c, Stx1a, Cpt2, Hdac6, Fancc, Zfp318, Dkk3, Myocd, Nfkb2, Nck2, Slc41a1, Iqgap2, Mylip, Nrp1,
Amdhd2, Dmrta1, Fech, Cldn10, Ms4a4d, Bhmt2, Slc35f1, Ttll10, Dpysl4, Thrb, Abcd1, B230323A14Rik, 1700041G16Rik, Loxl4, Fndc3b, Mast4, 4930439D14Rik, Gprasp3, Lyn, Rflnb, Dlx1, Midn, C79589, B130040O20Rik, Blk,
Pcgf5, Akap13, Krt73, Fndc1, Barx1, Ppib, A930007I19Rik, Shank2, Ehd1, Adamts4, Tsc22d3, Ltbr, Nisch, St6gal1, Sema4f, Efnb1, Cldn23, Opn3, Siah2, 5430427N15Rik, Irgm1, Bhlha9, Pacrg, C1qtnf9, Fam110d,
Palmd, 4921511C10Rik, Kcnk6, Zfp202, Slc24a5, Ifngr1, Adra2b, Scap, Rcbtb2, Znrf4, Tinagl1, Gm9975, Wls, Sez6, Kctd15, Tm9sf3, Susd3, Trim32, Hmg20a, Rin2, Rassf4, Ift43, Glt28d2, Osbpl7, Nkx2-4, Ube2h,
Phlda1, Abr, AU040320, Celf2, Gm14137, 4833412C05Rik, Bmpr2, MCG_21548, Rnf103, Slc1a6, Hlx, Slc39a11, Pheta2, Trim13, Esx1, C130075A20Rik, A630014C17Rik, Kcnq1, Kcnh2, Selenon, Igkv4-68, Sema6b, C1galt1, Cflar, Chd7,
Nrtn, Lingo1, Il17re, Rgs20, Tril, Lipg, Tiam1, Hsd11b1, F10, Ankrd44, Phactr2, Sipa1l1, C630004L07Rik, Lpin2, Kif1b, 1700110I01Rik, Inha, Ulk3, Trim16, Gpt2, Adgrg6, Ptpn9, Sun2, Tlnrd1, Foxc2,
Hspa5, Slc15a2, Nid1, Bcl2l2, C030018P15Rik, Brdt, Col5a2, Ubtd1, Scrg1, Tmem132e, Lrrn1, Preb, Stx2, Ctc1, Tmem179, Tmem40, Tspan8, Foxj1, Parp4, Igsf3, Erc1, Tradd, Socs5, Pcdhgb4, Pex5l,
Metrn, Dlx6os2, Mgat4b, Pde10a, Rab7b, Slc44a2, Entpd2, Gng13, 2810410D24RIK, Pxylp1, Kcnab2, Elovl7, Ermn, Zfp704, Ric3, Fcrlb, Nbl1, Papss2, Mpped1, Slc6a3, Pde1c, Sec22b, Col23a1, Zfp239, Klhl40,
D630036G22Rik, Zhx1, Tnrc6b, Cdc16, Matn3, 2610035D17Rik, Cela1, Sik1, Ier5, Arhgap6, Hkdc1, Lcat, Csnk1d, Plpp2, Ednra, B130020M22RIK, Tcn2, Elapor1, Ikzf2, Slc36a1, Fabp7, Mrln, Kif13a, Rgma, Prr18,
Qpct, Cpeb4, Col4a5, Ackr4, Dlg5, AW555464, A730089K16Rik, Srrm4os, Rfx8, Fabp3, Tcf21, Lgi3, Mgrn1, Amigo1, Rnf11, Arfgap3, Rpl22, Nxn, Spred1, Jph3, P2rx4, Pamr1

Down-regulated or lower (2635):
Pdpn, Stat4, Rbm43, Zcwpw1, 1700063H04Rik, Ush1c, Mlc1, Pacrgl, Nrgn, Clhc1, Hrnr, 2810408A11Rik, Zc3h7b, Foxn3, Lag3, Pzp2, Stc2, Timcc, Gm38415, Bnc2, Gstt2, Oas1c, Fam110c, Iqcf5, Gipr,
B3gnt7, Pbld1, D17H6S56E-5, Rnf112, Cenpv, Gm20556, LOC380994, Efemp1, Ddx18, Tagln3, Platr9, Cdc42bpa, E2f7, Bambi-ps1, Dedd, Adm, Tnfaip8l2, Ano8, Asf1a, Cluh, Pwp1, Cmss1, Tac4, Slc5a1, Snord3a,
GM3120, Zfp647, Ell3, Zfp109, Tcte2, F420015M19Rik, 5330413P13Rik, Eva1a, Mcrip2, Xlr4c, Socs4, Ankrd45, Gnmt, Trim61, BC020535, Ap1m2, Dppa2, Cyp2a4, Hs6st2, Slco4c1, Zfp345, Pecr, Rarres1, Ldb2, Impa2,
Tubb4b, Zfp433, Prok2, BC063263, Lrpprc, Taf15, Akr1c19, Phf21a, Ggt5, Spmip11, 5430421B17, Pdha2, Bnipl, Teddm3, 1700029M20Rik, Max, Mars2, Mrpl1, Tet1, Hmgxb4, Nek1, Ttll1, Ddx20, Tff3, Arhgef38,
4933417E11Rik, Raet1a, Acer2, Nup43, Slc27a5, Rbm41, Cdc50b, Gm4761, Lnx2, Atxn3, Dpf1, Polr1f, Qprt, Henmt1, Cdc42ep5, BC066028, Scg3, Tefm, Cndp2, Chd5, Magee2, 1500015L24Rik, Efhb, Snora62, Cdca5,
GM1646, 1810053B23Rik, Itpk1, Xkr5, Snapc1, Tfr2, Fam236c, Gtf3c4, Ehbp1, Camsap3, Cxcl12, Mok, Cdh9, Piwil2, Robo4, Eloc, Dusp3, Krtap4-16, 1700001L05Rik, Fam169a, Calhm6, Serpinb9b, Tapbpl, Cd34, Gpx6,
H2bc18, Gid8, Fam161b, Gtpbp10, Rad9b, Dnaja3, Kctd12b, Rprm, 2900041M22Rik, Pim1, Itgb7, Tnk1, Mast1, Fitm2, Cyp2c40, Tpi1, Sdr42e1, Cdca7l, Pou3f3, Tex101, Kcnh8, Mapk11, Tmem252, Myo1f, 3100002H09Rik,
Epb41l5, Uchl3, Il31, Twf2, C80143, Enox1, Rcor2, Slc16a10, D10627, Dus4l, Cdc6, Elavl2, Snurf, Efcab10, Rhox4g, Hipk1, Tlcd1, Hsf2bp, Dsel, Scgb1c1, 4933422A05Rik, Spry2, Atp12a, Ndufaf4, Terf1,
Amd2, Platr14, Nabp1, Ankrd33b, Magel2, Amt, Atp6ap1l, Tmem238, Ybx3, Kcnk12, Mtres1, Sulf1, 5033404E19Rik, BC049807, Lama3, Serpinb9e, Zfp97, 9030201C23Rik, Prdm5, Mcmdc2, Bst1, Hoxb2, St8sia3, Dnaaf19, 1700097N02Rik,
Syt4, Slc35d3, Swsap1, Pou2f2, Icosl, Hltf, Fgf17, Radil, Ubxn2a, Gpr21, Ggt6, Rnaseh1, Pdk1, Defa23, Atl3, Ramp3, Clec10a, Ccdc138, Ribc2, Ciart, Asap3, Cftr, Efnb2, 3830403N18Rik, Alk,
Pramel13, Usp53, Rbm27, Smpd2, Nt5e, Coq7, AA408296, Slc52a3, G730013B05Rik, Cep295, Ms4a7, EG665871, Rad51ap2, Las1l, 1700016D02Rik, Ifitm5, Grhl1, Gstp2, Eri2, Map7, 4931440P22Rik, Morc1, Gsg1, Crocc2, EG666699,
Efhd1, 1700071K01Rik, Dync2i2, RP23-336F11.32, Epdr1, Smc1b, Aire, Or1e17, Gbx1, H2ac20, Rpl26, Mycn, Spry3, Enoph1, Ooep, Glra2, Mettl13, Nfkbib, Cadm3, Slitrk3, Rangrf, Hck, Arfgef3, Alg13, 4930481A15Rik,
H3c13, Dppa5a, Trpa1, Ift22, Platr26, A230083N12Rik, Ascl2, Serpinb9g, 4930519D14Rik, Defb10, Lmnb1, Gpr45, Crip1, Utp14a, Arxes1, Sly, Vmn1r46, Hoxb6, Kpna6, Fgf13, Manba, C1ra, Ak7, Tgm3, Zfp936,
Rsad2, Sult6b1, Supt20, Nthl1, Rpl39l, Chchd2l2, Tmie, Cdv3, Odad3, Igsf9, Defa29, St8sia4, Fastkd2, Oxnad1, H4c4, Tpk1, Thbs2, C230040D14, Ppfia4, Izumo2, Chmp1b2, Zfp819, Smtnl1, Sgo2b, Dctpp1,
Dtx1, Slfn10, Rnf125, Ccn3, Zmym1, Adad2, Slc37a1, Tmem74, Dppa4, Isg15, Reep6, Rasa4, Sdc1, P2ry6, Zfp472, Klk1b1, Clca1, AY358078, Nr2c2ap, Acoxl, Hspbap1, Fgf16, Dpys, 1700011B04Rik, 2810408B13Rik,
Kcnh6, Cfap45, Cimap3, Ogdh, Kmo, Rpl4, Ttc39b, Rnf39, Nfatc2ip, 5031410I06Rik, Slc6a13, Tmem86b, Plac8, Slc29a4, Tatdn2, Dppa3, Cd200r2, Apex1, Prr19, Alyreffm2, Kng1, Cachd1, Defa17, Snorc, Mcc,
Dnajb8, Jmjd8, Kat6b, Fabp5, Calcoco2, Dnmt3l, Trmt44, Atoh7, Tceal7, Fbxo48, Irf5, Snai3, Anxa10, Ifitm3, Cpne7, Zfp976, Or52n4b, Nol7, Kcnn2, Six4, Tpbgl, Dsg2, MSZF17, Slain1, Gm14015,
A930007A09Rik, Pfkm, Raly, Wdr74, Slc29a2, C130031E09Rik, Zscan5b, Nop10, Gm11523, Fbxw9, Parp9, Nxf2, Pde2a, Or6c76b, Dut, BC024479, Tns3, Trim34a, Ubxn11, Cxcl5, Them5, Pigw, Gm12680, Zfp640, Klra12,
Mrpl24, Polr3g, Dido1, Madcam1, Ppp2r2d, Plcxd3, Kit, Gm867, Proc, Zcchc13, Notum, Slc47a1, Chaf1b, Mlx, Kat2b, Aqr, Rpp40, Smim26, Scgb3a1, Ocm, Noc4l, Trim67, Srpra, Miat, Sufu,
Zfp518a, GM1315, Myom2, Penk, D630039A03Rik, Mtfp1, Naprt, Akap14, Bche, Rsph4a, Defa-rs10, D2Ertd554e, Bcl11b, Ryr3, Mrpl34, Cfap90, Adh4, Tmem102, Tfe3, Minar2, Gtsf1l, Tmem35a, Cyp2b19, Slc16a3, Slc17a9,
Mgat4e, Dnmt3a, BC003267, Zfp78, A230055J12RIK, C330004M20Rik, 1700008O03Rik, Rit2, Zp3, Ankrd27, Ruvbl2, Wdr95, Dennd2d, Ubqln4, Fgf4, Susd2, Sart3, Syt13, Gnl3, X99384, Zfp37, Wnt8a, Ralgps1, Cyp2c54, Nit2,
Nubp2, D3Ertd751e, Zfp418, Smcr8, Pycr2, Dhps, Krt12, Gfm2, Hook2, 4930486L24Rik, Kifc5c-ps, Vwde, Snhg26, 4930529C04Rik, Pusl1, LOC434205, Ankle1, Lcn8, Tmem100, Taf1d, EG546540, Jade2, 1700042O10Rik, Knl1, 9130401L11Rik,
Trmt1, Aff3, Zfp72, Msto1, Il23a, Psd4, Tgtp1, Mtg2, Cysltr1, 2310079G19Rik, Taf8, Tex54, BC080695, Lamp3, Prickle1, C1ql3, Slc5a6, 4930433N12Rik, F2rl1, Tbl1xr1, Akr1c12, Hmga1b, A730049H05Rik, Ackr2, Areg,
Kank3, Oas2, Garem2, Actn2, Pxt1, Anxa11, Cdx2, Cyb5r1, Pla2g4e, Pde4b, Myg1, Ifld5, Nol8, Slx, Ankrd35, Sox2, Myl2, Igkv4-57, Zfp81, Syt9, Sox30, Ankrd37, Pdhb, Shmt1, Gtpbp3,
Gm10482, Zmat4, AI467606, 2610028H24Rik, Frmd3, Porcn, Fbxl19, Yars2, Apln, Kbtbd3, Kcnn4, BC027231, Xirp2, Setx, Svip, Abcc8, Apob, Fjx1, Zfp36l3, Rbfox1, Ptger4, Rims1, 3110001I22RIK, Zc2hc1a, Mtfr1,
Polr2k, Hecw1, Nmnat3, Ppcs, Slc22a16, Ptprcap, Cacna2d1, Ceacam10, Ovol2, Slc4a5, Efhc2, Gbp3, Aox3, Tmem45a, Nf2, Slc7a5, Naa11, LOC432852, Mak16, Cyct, Urah, Cplx1, Znrd2, Mup8, Mterf1b,
Cyp4f39, Dalrd3, Ythdf2, Calcr, Cd6, Lrcol1, Tsr2, Mrps14, C130023O10Rik, Lck, Gm1322, Haus6, Abt1, GM787, Defb19, Tex10, Ulbp1, Platr5, Klf10, Gpr55, Dmd, Cep152, AA414992, Card11, Hdx,
Figla, Gm11545, Pyy, Mdfic2, Fzd8, 4930599N23Rik, Mir142hg, Dtna, Rigi, Rassf6, Sohlh1, Cfap410, Fbxw16, LOC675992, Tmem184a, Zkscan6, Obox6, Actr3b, Aasdhppt, Wipf3, Zic2, Zcchc4, Pdzk1, Prdx1, Mpp3,
Maoa, Lhpp, Ubtfl1, Nkx6-3, Rrp9, Tcea3, Nrf1, Syce3, Ap1s3, Trim24, Atp1a3, Ifi211, Tor3a, Gm614, Znf41-ps, RBMY1A1, Snrpd2, C030013E06Rik, Dnah17, Ifitm7, Phkg1, Rps4x, Mettl24, Gm5622, Snhg14

Gene set: SOX9-19796622
Study: PMID:19796622
